Organism: Caenorhabditis elegans
Source: Gene Ontology annotations
Aspect: biological process
Evidence codes: IBA biological aspect of ancestor; IGI genetic interaction; IMP mutant phenotype

Genes annotated directly (4):
- lst-4 (PX domain-containing protein;Sorting nexin lst-4): involved in, IGI with snx-1 PMID:21148288; IMP PMID:21148288
- snx-1 (PX domain-containing protein): involved in, IGI with lst-4 PMID:21148288; IMP PMID:21148288
- snx-6 (PX domain-containing protein;Sorting nexin/Vps5-like C-terminal domain-containing protein): involved in, IMP PMID:21148288; IBA
- vps-18 (Vacuolar protein sorting-associated protein 18 homolog): involved in, IMP PMID:18923146

GO term: phagosome-lysosome fusion involved in apoptotic cell clearance
The creation of a phagolysosome from a phagosome and a lysosome as a part of apoptotic cell clearance.
Identifier: GO:0090389
Parent terms: is a phagosome-lysosome fusion; part of phagolysosome assembly involved in apoptotic cell clearance
